PMC6879672-fonc-09-01230.nxml--YY1 Interacting Partners YY1
Homo sapiens, Enrichr library Rummagene transcription factors

Study: PMC6879672
Set type: gene sets mined from supplementary tables of open-access papers
Resource: https://rummagene.com/

Genes (18):
ATF6, GON4L, HDAC1, HDAC2, HDAC3, HDAC4, HDAC5, HOXA11, INO80, MECP2, RYBP, SAP30, SFMBT2, SP1, TFCP2, TP53, YAF2, YY1AP1
